Organism: Homo sapiens
Source: ChEA3 tissue library, other lower GI
Content: genes co-expressed with the factor in samples of this tissue

Co-expressed genes (300):
ELSPBP1, RP5-878I13.2, RP11-566K19.5, VAX2, PSG4, AC026954.6, IRX2-DT, CTD-2228K2.2, L1CAM, RP11-100G15.7, THBS2, PRKCA, AC004057.1, ADRA1D, PCDHGB7, FBXL7, OR3A1, SSTR1, PCDHGA12, AHRR, PPM1AP1, RP11-563H6.1, SYPL2, TRAM2, LTBP2,
PTGFRN, C14orf132, BDKRB2, GLIS1, KDELR3, OLFML2A, EHD3, HCN2, COL6A3, PEAR1, CTD-2228K2.1, OR2S2, KIF26B, RP11-434C1.5, SPHKAP, AC018696.1, ITGA11, GDF1, GPNMB, LOXL2, GS1-184P14.2, TIMP2, HTR6, ICAM5, MFAP4,
MAGOH3P, CTC-571O20.1, NTF4, PCDHGA11, SERINC4, PDGFD, MASP1, HS3ST3A1, IRX2, EPAS1, PCDHGB5, CSMD2, MTND4P14, RNF182, EXT1, ASAP1, DKK3, KRTAP1-5, RIPPLY1, YWHAQP6, ARHGAP23, NID2, INSYN2B, AC004231.7, PCDHGA4,
LOX, SLC6A9, MKX, FADS1, TPP1, PLBD2, LOXL4, CTD-2319I12.3, PCDHGA7, PXDN, S1PR3, ALDH1L2, AC012065.5, ULBP2, NRG1, MMP2, SCD, OR1E2, FADS2, F2R, GLI2, ECE1, RP3-399J4.2, ST6GALNAC4P1, PRNP,
DPY19L2P5, ANTXR1, PRELP, LPAR1, RP11-1348G14.6, SLC16A2, ZMAT3, PCDHGA3, STS, VAT1L, SRPX2, KIRREL1, CCBE1, SH3PXD2A, RP11-730A19.9, SPOCK1, COL5A1, ULBP3, ACVR1, LRP1, CALD1, RP11-622C24.1, RP11-432M24.4, GORASP2, GPR176,
OR2S1P, NXPH4, AC125238.2, SLC41A1, PCDHGB1, DLX2, TGFBI, CALU, CRTAP, CGB7, CTIF, LDLR, DUSP7, RP11-195F19.29, MRC2, RPLP1P13, OTULINL, BGN, PLSCR4, ANKRD26P1, FYCO1, AC008522.1, RASD2, CD83, RP11-212D19.4,
AFAP1, RP11-989E6.13, RPS26P15, SPMAP2L, SLC1A5, FBLN5, SH3D19, MAMLD1, CTB-88F18.3, MXRA5, RP11-350J20.9, CRTC3, GNA12, C1orf198, DRAM1, SYS1-DBNDD2, MTSS2, UBAP2L, KRT34, EHD2, TFAP2C, KLHL29, FKBP10, PXK, S100A5,
AC000078.5, GARS1, SLC2A10, SCN8A, DNM1P34, TMEM151A, MAP1LC3B, TGFB1, FAM43A, RP11-1H8.1, GAL3ST2, FHL2, AXL, EPB41L1, PID1, RP11-467J12.2, PHB1P21, RP11-404K5.2, FTL, SCRN1, RP11-187C18.3, MMP14, MYH9, ATP8B2, COX7CP1,
SLC7A11, PCDHGB2, ADRA1B, CYP2F2P, RP11-108F13.2, NDST1, TRBV12-4, BCL9L, PSG5, RP11-274E6.1, RP1-81D8.4, FOXO3B, RP11-348H3.5, VCL, EDA2R, GOLGA7, DAG1, STC2, RP11-17P16.2, RP11-736N17.9, ZBTB4, FRMD6, EVC, BAG2, PRRX1,
CH17-472G23.1, ACTBL2, FOXL2NB, HOXD10, RND3, CNNM1, ICE2P2, LAMA1, SYNC, TXNRD1, ACTN1, SELENON, EML1, BACE1, LAMP1, RPL23AP84, TEX261, HOXD13, TBC1D20, FILIP1L, RP11-310H4.6, TSHZ1, COL1A2, HLA-U, C17orf100,
ARHGAP24, MTCL1, FABP7P2, FGFR1, MRPL42P6, CEMIP, TCAF1P1, CHAC1, XPOT, RP11-589M4.4, CD274, RP3-431A14.4, KCNMA1, RP11-296I10.5, ARCN1, RP11-483E23.4, SYNJ2, MGAT5, RP11-541M12.3, LAMC1, GLI3, DVL3, AL034550.1, RAB7A, F8A3,
GJA3, RAI1, SSC5D, COL6A1, CACNA1H, TMEM185B, PDE4B, TRPA1, PIP5K1C, CREB3L2, DSEL, UBQLN2, SQSTM1, REEP2, NCOR2, SNX19, RP11-178C3.8, COL12A1, NAV1, QSOX1, OR2AG2, AJ239318.1, TTYH3, NBL1, FARP1

Transcription factor: GBX2 (gastrulation brain homeobox 2)
